# Breast_Watson07_67genes

Organism: Homo sapiens
Source: GeneSigDB
Tissue: Breast
Study organism: Human
Platform: RT-PCR
Source paper: PMID 17785550, SuppTableS21

67 unique transcripts overrepresented in EpCAM-selected samples at a level equal to or greater than that of the EpCAM antigen (TACSTD1) itself

Genes (64):
AKR1C2, APEX2, APOE, CA4, CAMP, CEACAM6, CEACAM8, CLC, CLEC3B, COL18A1, CRISP3, DEFA4, DUSP9, EGFL7, ENG, FCGR3B, FGF13, FGFR3, FLT1, G0S2, GJA1, GKN1, GNG11, GPR161, HCAR3,
HSPB1, ID1, IGFBP4, IL1R1, KCNAB1, KCNJ15, LCN2, LEPR, LTF, MGAM, MMP9, NPM3, NR2F1, ORM1, PC, PCK1, PDE5A, PDGFRL, PIR, PITX2, PRSS16, PTGES, PTPRN2, S100A3, S100P,
SCARF1, SELENOP, SIPA1, SLC2A10, SLPI, SYNPO, TCN1, TFF3, TFPI, THBS2, TNFRSF10C, TSPAN2, TWIST1, UBE2M
